agnosia
Homo sapiens, Harmonizome dataset DISEASES Text-mining Gene-Disease Association Evidence Scores

A communication disorder that is a loss of ability to recognize objects, persons, sounds, shapes, or smells while the specific sense is not defective nor is there any significant memory loss. (Human Disease Ontology, DOID_4090)

Set type: disease
Association: gene-disease associations from automated text-mining of biomedical literature
Measurement: association by text-mining

Genes (625):
OPRM1 APTX SETX PNOC PDYN POMC OPRL1 TAC1 PSENEN NPFF TRPV1 CNR1 FAAH AP1M2 CCK AP2M1 SLC67A1 CBS NOL3 NTS COPS2 FOS OPRK1 CCKBR NPS
PTGS2 MME PENK SP6 NPHP1 TRPM8 CYP2D6 TACR1 HTR3A CYP2D7 ZC3H12D PIK3R5 HTR1A CALCA CHRNA4 TMEM216 NPVF MDFIC MGP CCKAR CRH KNG1 NPFFR1 F9 GRN
MAPT CHRM3 MRE11 TRPA1 TMEM231 ARRB2 PARP11 ZNF280D NPHP4 TTPA MGLL SACS NPFFR2 FOXP2 JAG2 ATCAY INPP5E GABBR1 PNKP SST CRACR2A HAND1 P2RX3 ATM LRP5
MLX ATP13A4 PAPOLG AFP MECP2 CC2D2A NGF NDUFB8 RGS20 LIG3 KCNJ9 TSPAN9 XRCC1 SCN10A UGT2B7 GSTM1 AHI1 NPBWR1 TRIM15 COMT PCBD1 TRIM10 ADRA2C AMY2A GRIN2B
MLH1 ADCY2 NTSR2 ADRA2A PDSS1 HCRTR1 TRIM26 LBR A4GALT BCHE LIG1 B3GALNT2 NOVA2 ATP8A2 PTGS1 MCOLN1 ABCB1 CNR2 TRPV3 MRPL49 ACHE RGS7BP IL6 CHRM4 DBH
NPHP3 GRM5 CYP3A4 IL1B ANPEP COQ8A SLC1A2 RNASEH1 KIAA0319 FUS SSPOP NPY AVP DLL1 TPH1 CORT OXT DDX19B INS HAND2 GBA1 SLC16A8 CRP ALB TARDBP
RGS17 ARRB1 TRH KCNJ6 SH3BP5 PTH2 PRLHR F2 CNOT2 LIG4 HCRT GAL GRID2 DLD BCO1 DEDD RDH11 APPL1 PTN PRB3 NPR1 GUCY2C GALR3 ADORA1 ELP4
XRCC4 CACNA1H PTH2R MRGPRX1 EIF4G2 GRM1 TYRL TAC4 INPP5J PPP1R3A ARL13B GALT TES IRX2-DT PSTPIP1 NDUFS7 BDNF TWNK ERC1 CDKL5 CNTNAP2 RASD2 BOC TREX1 STX6
ZDHHC3 POLG DARS2 DAO SYNJ1 MOBP GRM2 SRSF10 RHOA ARG2 PRL ADRA2B DRD2 CACNA1B LAP3 MUC5B C9orf72 CALM3 CALM2 CNTNAP1 AFG3L2 F3 MGAM OPRD1 CALM1
RGMB TRPC7 H1-2 RPIA SCN9A HINT1 EPGN ZFYVE26 IRF6 ERAS CPN1 KLK3 GNB5 LY96 TMEM67 TCEA1 SLU7 ZNF629 ZNF501 ZNF763 ZNF569 TNF UMPS MLST8 TMEM106B
PIGM SLC6A2 EDNRA FGF7 CREB1 ZNF44 QRFPR PRRC2A TLR4 NPB PSG3 SLC22A20P SMUG1 BCL6B TRPV2 CRPPA SLC20A2 TRPV4 CYS1 ADGRG1 ALYREF NPW HTR2C ITGA2 FAM120A
KAT8 PPP1R14C RAI1 KCNJ3 CLDN11 YWHAQ P2RX4 POLD1 TBX3 KMT2A KCNJ12 WNT10A SLC6A4 ZCCHC7 CAMK2G PRLH NCS1 CD6 NDUFS4 PLOD1 SERPINA6 ATXN3 PNMA2 CBY1 PDCD7
GCG CGA KCNQ2 LUM RGS12 PSD2 TFIP11 A1BG PER1 PER2 DCXR SLC35A2 ZNF436 OFD1 SCN3A PNMA1 POLR1C MC1R DNAAF4 GCH1 NAALADL1 TCF12 SLC6A8 CD38 MARCHF7
VASP BET1 PPIG ABAT PHF3 RGS6 GRIN2A CNTNAP4 THTPA CD59 AIF1 FSCN1 KCNA1 FRS2 CD2 GRP EDNRB TH LYVE1 CHAT GJA3 C1QTNF5 RPAIN ARL6IP4 RD3
TRAPPC9 MDC1 AKR7A2 SCN8A ACRV1 SPG11 SLC6A9 NMUR1 KCNT1 GRM7 SIX4 TXNDC9 MAX CNTN3 XYLT1 SLC6A1 MRS2 VASN RHOC CNRIP1 HLA-DMA SP9 REN PTK7 SNRPD1
RGS9 ASPSCR1 HES2 DRD1 ASIC1 F2RL3 PSG2 CHMP2B PRNP ELP1 HRH2 PODN CAPS2 PPARA AGPS POMT2 VCP RGS7 GDNF SNX27 APOE TRPC3 GALR2 RNASEH2B MYL4
CRYAB PPP4C MBP ACE FGF9 TNNT2 P2RX7 GALR1 PSMC6 ROBO1 DGKG HP GPR18 SERPINC1 BCL11A HCN4 SLC25A20 ANKK1 IL10 HCN2 HPR FXN FBXW2 TAP1 GFAP
RBFOX3 NAGLU PSMB4 CRABP2 F8 GPM6A SIK1 CACNA1C NOCT NT5M PSEN2 PDS5B PIGT UGT1A8 GJA1 CX3CL1 LTF OXTR CLIC6 NOTCH1 GJB2 NAP1L2 NCBP3 ZKSCAN7 FHIT
NBN NCF4 PDE5A PKHD1 ATF3 PSEN1 CAMP GPR3 GRIK1 RGS3 WLS GCDH SGSM3 DECR1 CDR2 GOT1 CSAD PDE2A SELENOI MYRF RGS11 SOX18 POMT1 CEP290 CRLF1
NKTR HFM1 PIK3C2A HSPA9 DBI TNS3 PLIN1 EIF2AK3 LORICRIN MPIG6B FOSB ADK MAP1B POMGNT1 TTR PPCS ALPG ALPP CHRNA2 ADORA2A SLC27A5 PIK3CG ALPL POLL ATP1A2
MCM8 NTF3 GOT2 NTSR1 NTF4 WDFY2 TACR3 IGLV1-47 PLA2G2A FBXO17 SLC50A1 GLDN DBP PNMT RFXANK HVCN1 APEH FOLH1 PGRMC2 AVEN FOXP1 GBX2 RGS19 LHB CHRFAM7A
FAT2 ATAD3A MMD S100B CX3CR1 CHRDL2 CA3 SERPINB6 ZDHHC17 DGKE PAICS GRK3 MN1 EDN1 BCS1L CYP2J2 KRT86 EXOSC8 PTS GPR35 GABRA4 ANK1 AMPD2 SCN4A RGS4
ARAP2 CRCP CHURC1 ADO PRKCI SASH1 RDX GPR176 MARVELD2 PC CD4 NPTX2 USP5 PARP1 THEM4 PPARGC1B LAX1 FKRP IVL GPBAR1 TSPO CFD BBS2 LSR SLC17A5
TAGAP IQCB1 KCNK9 FLAD1 ADAMTS2 NUMB MFGE8 AGL MRI1 PROP1 GOLPH3 CDR1 HNMT CMAS ENO2 FBN2 FGF8 ALLC TBX1 SPINT1 PEG10 AKAP13 CHRM2 LSS NELFCD
TIE1 SLITRK1 RER1 PLAT RIN2 MARS1 SHH GAD2 MB SOS1 PTPN11 SYP SLC5A8 SLC5A7 CYLD IL2RA MTHFR IL4 FLNA PLG ITGAL TEF ABCG2 GAS2 INA
